# ANXA6

Organism: Homo sapiens
Source: miEAA, miRTarBase mature

microRNAs (25):
- hsa-miR-518c-5p
- hsa-miR-877-3p
- hsa-miR-3191-5p
- hsa-miR-6134
- hsa-miR-8071
- hsa-miR-6500-5p
- hsa-miR-326
- hsa-miR-3689d
- hsa-miR-6824-3p
- hsa-miR-124-3p
- hsa-miR-3155a
- hsa-miR-4520-3p
- hsa-miR-4633-3p
- hsa-miR-484
- hsa-miR-593-3p
- hsa-miR-6764-3p
- hsa-miR-7847-3p
- hsa-miR-330-5p
- hsa-miR-3138
- hsa-miR-324-5p
- hsa-miR-516b-5p
- hsa-miR-6874-5p
- hsa-miR-3155b
- hsa-miR-4487
- hsa-miR-6851-5p
